isovaleric acidemia
Caenorhabditis elegans, Alliance of Genome Resources disease annotations

An organic acidemia that disrupts or prevents normal metabolism of the branched-chain amino acid leucine.

Identifier: DOID:14753
Synonyms: isovaleric acid CoA dehydrogenase deficiency; isovaleric acidemia, type I; Isovaleric Acidemia, Type II; Isovaleric Acidemia, Type III; isovaleric aciduria; Isovaleryl CoA carboxylase deficiency
Parent terms: is a organic acidemia; is a amino acid metabolic disorder
Evidence codes: IEA electronic annotation

Associated genes (1):
- ivd-1 (Isovaleryl-CoA dehydrogenase, mitochondrial): implicated via orthology, IEA based on IVD (Hsa), Ivd (Dme)
